Disease: partial lipodystrophy
Species: Danio rerio
Database: Alliance of Genome Resources disease annotations
Description: A lipodystrophy that is characterized by partial loss of adipose tissue.
Identifier: DOID:0080299
Synonyms: APLD; Barraquer-Simons Syndrome; Lipodystrophy, Cephalothoracic Type; partial lipodystrophy, acquired; progressive partial lipodystrophy
Parent terms: is a lipodystrophy
Child terms with annotated genes: familial partial lipodystrophy (14)
Evidence codes: IEA electronic annotation

Associated genes (1):
- lmnb2 (lamin B2): implicated via orthology, IEA based on LMNB2 (Hsa)

Further genes annotated to more specific terms (13):
adra2a, cav1, cidec, lipea, lipeb, lmna, lmnb1, lmnl3, notch3, plin1, pparg, rarres3l, zmpste24
